# Anemia (part 2 of 2)

Organism: Homo sapiens
Source: Human Phenotype Ontology gene annotations

A reduction in erythrocytes volume or hemoglobin concentration.

Genes with this phenotype in their diseases, continued:
- MYCN: Neuroblastoma (ORPHA:635, frequent)
- EPB42 (erythrocyte membrane protein band 4.2): Hereditary spherocytosis (ORPHA:822, frequent)
- SCO2: mitochondrial complex IV deficiency, nuclear type 1 (OMIM:220110)
- NPM1: Acute promyelocytic leukemia (ORPHA:520, frequent); Dyskeratosis congenita (ORPHA:1775, very frequent)
- FBXL4 (F-box and leucine rich repeat protein 4): mitochondrial DNA depletion syndrome 13 (OMIM:615471, 2/2)
- COQ2 (coenzyme Q2, polyprenyltransferase): coenzyme Q10 deficiency, primary, 1 (OMIM:607426)
- ELANE: severe congenital neutropenia 1 (OMIM:202700)
- MVK: mevalonic aciduria (OMIM:610377, 3/3)
- NAXD: NAD(P)HX dehydratase deficiency (ORPHA:555402, frequent)
- AK2: Reticular dysgenesis (ORPHA:33355, very frequent); reticular dysgenesis (OMIM:267500, 7/10)
- PIGA: Paroxysmal nocturnal hemoglobinuria (ORPHA:447, very frequent)
- ABCA1: Tangier disease (ORPHA:31150, occasional)
- SMAD4: juvenile polyposis syndrome (OMIM:174900, frequent); juvenile polyposis/hereditary hemorrhagic telangiectasia syndrome (OMIM:175050, 12/14); Hereditary hemorrhagic telangiectasia (ORPHA:774, frequent); 1 more
- MT-TS1: MELAS (ORPHA:550, occasional); mitochondrial complex IV deficiency, nuclear type 1 (OMIM:220110)
- LMO1: Neuroblastoma (ORPHA:635, frequent)
- TERC: Idiopathic aplastic anemia (ORPHA:88, obligate); Hoyeraal-Hreidarsson syndrome (ORPHA:3322, frequent); dyskeratosis congenita, autosomal dominant 1 (OMIM:127550, 6/12); 1 more
- COX10: mitochondrial complex IV deficiency, nuclear type 1 (OMIM:220110)
- IFNG: Idiopathic aplastic anemia (ORPHA:88, obligate); immunodeficiency 69 (OMIM:618963, 2/2)
- PRIM1: primordial dwarfism-immunodeficiency-lipodystrophy syndrome (OMIM:620005, 2/5)
- GTF2H5: Trichothiodystrophy (ORPHA:33364, occasional)
- BIRC3: MALT lymphoma (ORPHA:52417, very frequent)
- RAG1: Omenn syndrome (OMIM:603554, 1/1); Omenn syndrome (ORPHA:39041, occasional)
- GLA: Fabry disease (ORPHA:324, very frequent); Fabry disease (OMIM:301500)
- MT-ND6: MELAS (ORPHA:550, occasional)
- USB1: Dyskeratosis congenita (ORPHA:1775, very frequent)
- RAD51: Fanconi anemia (ORPHA:84, very frequent)
- CARS1: Trichothiodystrophy (ORPHA:33364, occasional)
- PKLR (pyruvate kinase L/R): Hemolytic anemia due to red cell pyruvate kinase deficiency (ORPHA:766, very frequent)
- FANCF: Fanconi anemia complementation group F (OMIM:603467, 1/1); Fanconi anemia (ORPHA:84, very frequent)
- APTX: coenzyme Q10 deficiency, primary, 1 (OMIM:607426)
- ASXL1: Aggressive systemic mastocytosis (ORPHA:98850, occasional)
- FAH: tyrosinemia type I (OMIM:276700, 8/18)
- ATP5F1A: mitochondrial complex V (ATP synthase) deficiency, nuclear type 4A (OMIM:620358, 2/3)
- ABCG8: sitosterolemia 1 (OMIM:210250, 1/1)
- RC3H1: hemophagocytic lymphohistiocytosis, familial, 6 (OMIM:618998, 1/1)
- TCF3: agammaglobulinemia 8b, autosomal recessive (OMIM:619824, 1/1)
- NOP10: Dyskeratosis congenita (ORPHA:1775, very frequent)
- PACS2 (phosphofurin acidic cluster sorting protein 2): developmental and epileptic encephalopathy, 66 (OMIM:618067, 4/13)
- SLC40A1: hemochromatosis type 4 (OMIM:606069)
- PRKAR1A: Acute promyelocytic leukemia (ORPHA:520, frequent)
- MT-CO2: MELAS (ORPHA:550, occasional)
- CBL (Cbl proto-oncogene): Aggressive systemic mastocytosis (ORPHA:98850, occasional)
- SLC7A7: Lysinuric protein intolerance (ORPHA:470, frequent); lysinuric protein intolerance (OMIM:222700, 4/7)
- LIPA: Wolman disease (ORPHA:75233, frequent); lysosomal acid lipase deficiency (OMIM:278000, 1/1)
- IL2RA: Rheumatoid factor-negative polyarticular juvenile idiopathic arthritis (ORPHA:85408, occasional)
- GATA1: Beta-thalassemia-X-linked thrombocytopenia syndrome (ORPHA:231393, very frequent)
- PSAP: Gaucher disease due to saposin C deficiency (OMIM:610539, 2/2); Atypical Gaucher disease due to saposin C deficiency (ORPHA:309252, occasional)
- FLT3LG: immunodeficiency 125 (OMIM:620926, 3/3)
- SCO1: mitochondrial complex IV deficiency, nuclear type 1 (OMIM:220110)
- VPS45 (vacuolar protein sorting 45 homolog): congenital neutropenia-myelofibrosis-nephromegaly syndrome (OMIM:615285, 7/7)
- KIF1B: neuroblastoma, susceptibility to, 1 (OMIM:256700)
- RNF31: immunodeficiency 115 with autoinflammation (OMIM:620632, 1/2)
- NSD1: Sotos syndrome (OMIM:117550, 1/1)
- MAN2B2: Congenital disorder of glycosylation, type 1EE (OMIM:621140, 2/2)
- MAD2L2: Fanconi anemia complementation group V (OMIM:617243, 1/1); Fanconi anemia (ORPHA:84, very frequent)
- TARS1: Trichothiodystrophy (ORPHA:33364, occasional)
- PTPN22: Giant cell arteritis (ORPHA:397, frequent); Rheumatoid factor-negative polyarticular juvenile idiopathic arthritis (ORPHA:85408, occasional)
- RAD51C: Fanconi anemia (ORPHA:84, very frequent)
- TMEM67: Senior-Boichis syndrome (ORPHA:84081, occasional); nephronophthisis 11 (OMIM:613550)
- SAMD9L: ataxia-pancytopenia syndrome (OMIM:159550)
- RECQL4 (RecQ like helicase 4): Rothmund-Thomson syndrome type 2 (ORPHA:221016, occasional)
- MPL: Primary myelofibrosis (ORPHA:824, frequent)
- CILK1: Cranioectodermal dysplasia 6 (OMIM:621337, 3/5)
- LAMA3: Severe generalized junctional epidermolysis bullosa (ORPHA:79404, frequent); Intermediate generalized junctional epidermolysis bullosa (ORPHA:79402, frequent)
- ALDOA: glycogen storage disease due to aldolase A deficiency (OMIM:611881, 1/1)
- AMMECR1: midface hypoplasia, hearing impairment, elliptocytosis, and nephrocalcinosis (OMIM:300990, 1/1)
- IL2RG: Omenn syndrome (ORPHA:39041, occasional)
- PTCRA: immunodeficiency 126, susceptibility to (OMIM:620931, 2/2)
- P4HA2 (prolyl 4-hydroxylase subunit alpha 2): Giant cell arteritis (ORPHA:397, frequent)
- C3: atypical hemolytic-uremic syndrome with C3 anomaly (OMIM:612925)
- COL7A1: Autosomal recessive generalized dystrophic epidermolysis bullosa, severe form (ORPHA:79408, very frequent); Recessive dystrophic epidermolysis bullosa inversa (ORPHA:79409, occasional); Localized dystrophic epidermolysis bullosa, pretibial form (ORPHA:79410); 3 more
- PCNT: Microcephalic osteodysplastic primordial dwarfism type II (ORPHA:2637, occasional)
- ORAI1: Stormorken-Sjaastad-Langslet syndrome (ORPHA:3204, very frequent)
- TFR2: hemochromatosis type 3 (OMIM:604250)
- SBDS: Shwachman-Diamond syndrome 1 (OMIM:260400); Shwachman-Diamond syndrome (ORPHA:811, very frequent); Idiopathic aplastic anemia (ORPHA:88, obligate)
- ITGA2B: platelet-type bleeding disorder 16 (OMIM:187800)
- FERMT3: leukocyte adhesion deficiency 3 (OMIM:612840)
- HELLS: ICF syndrome (ORPHA:2268, frequent)
- FARSB: Rajab interstitial lung disease with brain calcifications 1 (OMIM:613658, 7/7)
- GDF2 (growth differentiation factor 2): Hereditary hemorrhagic telangiectasia (ORPHA:774, frequent)
- LCK: severe combined immunodeficiency due to LCK deficiency (OMIM:615758, 1/1)
- ABCB7 (ATP binding cassette subfamily B member 7): X-linked sideroblastic anemia and spinocerebellar ataxia (ORPHA:2802, very frequent); X-linked sideroblastic anemia with ataxia (OMIM:301310, 5/5)
- MEFV: Sweet syndrome (OMIM:608068, 4/12); Sweet syndrome (ORPHA:3243, occasional)
- FBXO22: Tayoun-Maawali syndrome (OMIM:621184, 4/15)
- UNC13D: Familial hemophagocytic lymphohistiocytosis (ORPHA:540, very frequent); familial hemophagocytic lymphohistiocytosis 3 (OMIM:608898, 12/14)
- SCARB2 (scavenger receptor class B member 2): Gaucher disease type 1 (ORPHA:77259, frequent)
- ALG8 (ALG8 alpha-1,3-glucosyltransferase): ALG8-CDG (ORPHA:79325, occasional); ALG8-congenital disorder of glycosylation (OMIM:608104, 2/2)
- TTR (transthyretin): ATTRV122I amyloidosis (ORPHA:85451, occasional)
- PLD4: Systemic Lupus Erythematosus 18 (OMIM:621369, 2/2)
- ANKRD55: Rheumatoid factor-negative polyarticular juvenile idiopathic arthritis (ORPHA:85408, occasional)
- SPTB: Hereditary spherocytosis (ORPHA:822, frequent)
- ZBTB20: Intellectual disability-cataracts-calcified pinnae-myopathy syndrome (ORPHA:3042, very frequent)
- NPHP1: Senior-Loken syndrome 1 (OMIM:266900); nephronophthisis 1 (OMIM:256100)
- C1QB: C1q Deficiency 2 (OMIM:620321, 1/3)
- NAF1: pulmonary fibrosis and/or bone marrow failure syndrome, telomere-related, 7 (OMIM:620365, 1/5)
- CLCN7: Autosomal recessive malignant osteopetrosis (ORPHA:667, very frequent); autosomal recessive osteopetrosis 4 (OMIM:611490, 1/1); Albers-Schönberg osteopetrosis (ORPHA:53, frequent); 1 more
- IGH: MALT lymphoma (ORPHA:52417, very frequent)
- NLRP3: Muckle-Wells syndrome (ORPHA:575, occasional); CINCA syndrome (OMIM:607115, 6/6); CINCA syndrome (ORPHA:1451, frequent)
- STK11: Peutz-Jeghers syndrome (ORPHA:2869, occasional)
- POU6F2: Nephroblastoma (ORPHA:654, occasional)
- ACVR1: Fibrodysplasia ossificans progressiva (ORPHA:337, very rare)
- PHKG2: Glycogen storage disease due to liver phosphorylase kinase deficiency (ORPHA:264580, very rare)
- HAMP: hemochromatosis type 2B (OMIM:613313)
- C1GALT1C1: hemolytic uremic syndrome, atypical, 8, with rhizomelic short stature (OMIM:301110, 1/2)
- PHOX2B: Neuroblastoma (ORPHA:635, frequent)
- SLCO2A1: Pachydermoperiostosis (ORPHA:2796, occasional)
- FANCG: Fanconi anemia complementation group G (OMIM:614082); Fanconi anemia (ORPHA:84, very frequent)
- SLC4A1: Hereditary spherocytosis (ORPHA:822, frequent)
- PSKH1 (protein serine kinase H1): cholestasis, progressive familial intrahepatic, 13 (OMIM:620962, 1/1)
- LYZ: hereditary systemic amyloidosis 5 (OMIM:620658, 1/1)
- BTK: Bruton-type agammaglobulinemia (OMIM:300755, 6/22); X-linked agammaglobulinemia (ORPHA:47, occasional)
- G6PC3 (glucose-6-phosphatase catalytic subunit 3): autosomal recessive severe congenital neutropenia due to G6PC3 deficiency (OMIM:612541)
- SLC25A13: Neonatal intrahepatic cholestasis due to citrin deficiency (ORPHA:247598, occasional)
- FOXP1: MALT lymphoma (ORPHA:52417, very frequent)
- PML: Acute promyelocytic leukemia (ORPHA:520, frequent)
- PHKA2: Glycogen storage disease due to liver phosphorylase kinase deficiency (ORPHA:264580, very rare)
- ISCU: hereditary myopathy with lactic acidosis due to ISCU deficiency (OMIM:255125, 1/1)
- FTCD (formimidoyltransferase cyclodeaminase): Formiminoglutamic aciduria (ORPHA:51208, occasional)
- THBD: atypical hemolytic-uremic syndrome with thrombomodulin anomaly (OMIM:612926)
- PRKACG: platelet-type bleeding disorder 19 (OMIM:616176, 1/2)
- RFWD3: Fanconi anemia (ORPHA:84, very frequent)
- KIT: Gastrointestinal stromal tumor (ORPHA:44890, occasional)
- RPL17 (ribosomal protein L17): Diamond-Blackfan anemia 22 (OMIM:621262, 2/2)
- STAT5B: Acute promyelocytic leukemia (ORPHA:520, frequent)
- NDUFB7: mitochondrial complex I deficiency, nuclear type 39 (OMIM:620135, 1/1)
- LYN: autoinflammatory disease, systemic, with vasculitis (OMIM:620376, 2/2)
- DBR1: Trichothiodystrophy (ORPHA:33364, occasional)
- SRSF2: Aggressive systemic mastocytosis (ORPHA:98850, occasional)
- SURF1: mitochondrial complex IV deficiency, nuclear type 1 (OMIM:220110)
- RARA: Acute promyelocytic leukemia (ORPHA:520, frequent)
- NCAPG2: Khan-Khan-Katsanis syndrome (OMIM:618460, 1/2)
- COL17A1: Late-onset junctional epidermolysis bullosa (ORPHA:79406); Intermediate generalized junctional epidermolysis bullosa (ORPHA:79402, frequent)
- TBCE: autosomal recessive Kenny-Caffey syndrome (OMIM:244460)
- TRIM28: Nephroblastoma (ORPHA:654, occasional)
- MPIG6B: thrombocytopenia, anemia, and myelofibrosis (OMIM:617441, 4/4)
- SPINK5: Netherton syndrome (OMIM:256500, 1/1)
- CFB: atypical hemolytic-uremic syndrome with B factor anomaly (OMIM:612924)
- CDCA7: ICF syndrome (ORPHA:2268, frequent)
- ALAS2: X-linked sideroblastic anemia (ORPHA:75563, very frequent)
- PNPO: pyridoxal phosphate-responsive seizures (OMIM:610090)
- BCL10: MALT lymphoma (ORPHA:52417, very frequent)
- MT-CO3: MELAS (ORPHA:550, occasional)
- MARS1 (methionyl-tRNA synthetase 1): severe early-onset pulmonary alveolar proteinosis due to MARS deficiency (OMIM:615486, 1/1)
- CD55: protein-losing enteropathy (OMIM:226300, 9/11)
- EXOC3L2: brain malformation renal syndrome (OMIM:620943, 1/1)
- KIF15: 21q22.11q22.12 microdeletion syndrome (ORPHA:261323, occasional)
- STAT2: pseudo-TORCH syndrome 3 (OMIM:618886, 1/1)
- TBX1: DiGeorge syndrome (OMIM:188400, 9/78)
- FANCE: Fanconi anemia (ORPHA:84, very frequent); Fanconi anemia complementation group E (OMIM:600901)
- CD46: atypical hemolytic-uremic syndrome with MCP/CD46 anomaly (OMIM:612922)
- IRF2BP2: Acute promyelocytic leukemia (ORPHA:520, frequent)
- TGFB1: Camurati-Engelmann disease (OMIM:131300, occasional); Camurati-Engelmann disease (ORPHA:1328, occasional)
- SMARCAL1: Schimke immuno-osseous dysplasia (ORPHA:1830, frequent); Schimke immuno-osseous dysplasia (OMIM:242900, 1/2)
- ERCC6L2: pancytopenia-developmental delay syndrome (OMIM:615715, 3/3)
- RPS26: Diamond-Blackfan anemia 10 (OMIM:613309, 8/8)
- CDC40 (cell division cycle 40): pontocerebellar hypoplasia, type 15 (OMIM:619302, 1/9)
- TBL1XR1: Acute promyelocytic leukemia (ORPHA:520, frequent)
- H19: Nephroblastoma (ORPHA:654, occasional)
- FANCB: Fanconi anemia (ORPHA:84, very frequent)
- ADH5: AMED syndrome, digenic (OMIM:619151, 6/6)
- MT-ND4: MELAS (ORPHA:550, occasional)
- COA8 (cytochrome c oxidase assembly factor 8): Non-progressive predominantly posterior cavitating leukoencephalopathy with peripheral neuropathy (ORPHA:436271, frequent)
- RNU7-1 (RNA, U7 small nuclear 1): Aicardi-Goutieres syndrome 9 (OMIM:619487, 4/16)
- FMO3: severe primary trimethylaminuria (OMIM:602079)
- HMGCL: 3-hydroxy-3-methylglutaric aciduria (ORPHA:20, frequent); 3-hydroxy-3-methylglutaric aciduria (OMIM:246450)
- IRF8: immunodeficiency 32B (OMIM:226990, 1/1)
- CAD: developmental and epileptic encephalopathy, 50 (OMIM:616457, 5/5)
- SASH3: immunodeficiency 102 (OMIM:301082, 2/4)
- IFIH1 (interferon induced with helicase C domain 1): Aicardi-Goutieres syndrome 7 (OMIM:615846, 1/5)
- SRP54: Shwachman-Diamond syndrome 1 (OMIM:260400)
- SMARCD2: specific granule deficiency 2 (OMIM:617475, 2/4)
- ACD: Hoyeraal-Hreidarsson syndrome (ORPHA:3322, frequent); Dyskeratosis congenita (ORPHA:1775, very frequent)
- LYRM7: mitochondrial complex III deficiency nuclear type 8 (OMIM:615838, 1/1)
- STAT3: Acute promyelocytic leukemia (ORPHA:520, frequent)
- MDM4: bone marrow failure syndrome 6 (OMIM:618849)
- TET2: Aggressive systemic mastocytosis (ORPHA:98850, occasional); Primary myelofibrosis (ORPHA:824, frequent)
- NOD2: Blau syndrome (ORPHA:90340, occasional)
- HBG2: Hereditary persistence of fetal hemoglobin-beta-thalassemia syndrome (ORPHA:46532, very frequent); cyanosis, transient neonatal (OMIM:613977, occasional)
- LARS2: hydrops-lactic acidosis-sideroblastic anemia-multisystemic failure syndrome (OMIM:617021, 1/1)
- DCLRE1C: Omenn syndrome (OMIM:603554, 1/1); Omenn syndrome (ORPHA:39041, occasional)
- QRSL1: combined oxidative phosphorylation deficiency 40 (OMIM:618835, 7/7)
- WT1: Nephroblastoma (ORPHA:654, occasional); Desmoplastic small round cell tumor (ORPHA:83469, occasional)
- STX11: familial hemophagocytic lymphohistiocytosis 4 (OMIM:603552, 7/7); Familial hemophagocytic lymphohistiocytosis (ORPHA:540, very frequent)
- VPS33A: mucopolysaccharidosis-plus syndrome (OMIM:617303, 20/20); Mucopolysaccharidosis-like syndrome with congenital heart defects and hematopoietic disorders (ORPHA:505248, very frequent)
- CP: aceruloplasminemia (OMIM:604290)
- TRIP13: Nephroblastoma (ORPHA:654, occasional)
- RBM8A: thrombocytopenia-absent radius syndrome (OMIM:274000, 1/1)
- PPOX: Variegate porphyria (ORPHA:79473, very rare)
- SLC25A38: sideroblastic anemia 2 (OMIM:205950)
- MMP1: Autosomal recessive generalized dystrophic epidermolysis bullosa, severe form (ORPHA:79408, very frequent)
- SEC61A1: severe congenital neutropenia 11 (OMIM:620674, 1/1); hyperuricemic nephropathy, familial juvenile type 4 (OMIM:617056, 1/1)
- PUS1: Mitochondrial myopathy and sideroblastic anemia (ORPHA:2598, very frequent)
- SDHC: Gastrointestinal stromal tumor (ORPHA:44890, occasional); Carney triad (ORPHA:139411, occasional)
- HPGD: Pachydermoperiostosis (ORPHA:2796, occasional)
- MT-TS2: MELAS (ORPHA:550, occasional)
- LYST: Chédiak-Higashi syndrome (ORPHA:167, occasional); Chediak-Higashi syndrome (OMIM:214500, 11/11)
- ERCC3: Trichothiodystrophy (ORPHA:33364, occasional)
- HMBS: ENCEPHALOPATHY, PORPHYRIA-RELATED (OMIM:620704, 1/3)
- WFS1: Wolfram syndrome (ORPHA:3463, occasional)
- IL7R: Omenn syndrome (ORPHA:39041, occasional)
- MECOM: radioulnar synostosis with amegakaryocytic thrombocytopenia 2 (OMIM:616738, 2/3)
- ERCC6 (ERCC excision repair 6, chromatin remodeling factor): Cockayne syndrome type 1 (ORPHA:90321, occasional)
- GALE: thrombocytopenia 13, syndromic (OMIM:620776, 7/10)
- REST: Nephroblastoma (ORPHA:654, occasional)
- TCN2: transcobalamin II deficiency (OMIM:275350, 1/3)
- F2: Congenital factor II deficiency (ORPHA:325, occasional)
- SAMD9 (sterile alpha motif domain containing 9): MIRAGE syndrome (OMIM:617053, 9/10); monosomy 7 myelodysplasia and leukemia syndrome 2 (OMIM:619041)
- PROS1 (protein S): thrombophilia due to protein S deficiency, autosomal recessive (OMIM:614514, 1/1)
- GATA2: monocytopenia with susceptibility to infections (OMIM:614172, 1/1)
- DPP9: hatipoglu immunodeficiency syndrome (OMIM:620331, 4/4)
- IARS2: Leigh syndrome (ORPHA:506, occasional)
- PTPN6: Sweet syndrome (ORPHA:3243, occasional)
- RBCK1: polyglucosan body myopathy 1 with or without immunodeficiency (OMIM:615895, 1/3)
- CA2: autosomal recessive osteopetrosis 3 (OMIM:259730); Osteopetrosis with renal tubular acidosis (ORPHA:2785, occasional)
- IL2RB: Rheumatoid factor-negative polyarticular juvenile idiopathic arthritis (ORPHA:85408, occasional)
- GLRX5 (glutaredoxin 5): sideroblastic anemia 3 (OMIM:616860)
- PRF1: familial hemophagocytic lymphohistiocytosis 2 (OMIM:603553, 79/85); Familial hemophagocytic lymphohistiocytosis (ORPHA:540, very frequent); Idiopathic aplastic anemia (ORPHA:88, obligate)
- SDHB: Gastrointestinal stromal tumor (ORPHA:44890, occasional); Carney triad (ORPHA:139411, occasional)
- COX15: mitochondrial complex IV deficiency, nuclear type 1 (OMIM:220110)
- ITK: lymphoproliferative syndrome 1 (OMIM:613011)
- HLA-DRB1: Giant cell arteritis (ORPHA:397, frequent); Sarcoidosis (ORPHA:797, occasional)

Genes in whose patients this phenotype was looked for and not seen (7):
- FTH1 (ferritin heavy chain 1): hemochromatosis type 5 (OMIM:615517, 0/4)
- GTF2H4 (general transcription factor IIH subunit 4): (OMIM:621435, 0/1)
- MMADHC : Homocystinuria-megaloblastic anemia cblD type (OMIM:620952, 0/1)
- RAD51 : Fanconi anemia complementation group R (OMIM:617244, 0/1)
- RPL13 (ribosomal protein L13): spondyloepimetaphyseal dysplasia, Isidor-Toutain type (OMIM:618728, 0/4)
- SEC61A1 : immunodeficiency, common variable, 15 (OMIM:620670, 0/5)
- THOC2 (THO complex subunit 2): arthrogryposis multiplex congenita-7, X-linked (OMIM:301127, 0/1)

Further genes annotated to more specific terms (220):
ABCB6, ABCD3, ABCD4, ABCG5, ACP5, ADAMTS13, ADAR, AGGF1, AK1, ALAD, ALG2, APC, ARPC5, ATP11C, ATP6AP1, BANK1, BCL11A, BLK, C2orf69, C4A, C4B, CARD10, CASK, CASP10, CAT,
CBLB, CBLIF, CD3G, CD40LG, CD59, CDAN1, CFH, CFHR1, CFHR3, CIITA, CLCNKB, CLPX, COL2A1, COL4A1, COX4I2, CR2, CTLA4, CUBN, CYBC1, CYP27B1, CYP2R1, DDX41, DEF6, DGKE, DHFR,
DHRS3, DIAPH1, DNAJC19, DNASE1, DNM1L, DOCK11, DRG1, EIF2AK3, ELF4, ELMO2, EPB41, EPO, ETS1, FARSA, FAS, FASLG, FCGR2A, FCGR2B, FCGR3B, FDX2, FECH, FGF23, FLVCR1, FN1, FOXN1,
G6PD, GALNT2, GALT, GCLC, GeneID:109580095, GNB2, GP1BA, GPI, GPX1, GREM1, GSR, GSS, GYPC, HELLPAR, HGD, HK1, HLA-DQA1, HLA-DQB1, HSPA9, IGHG1, IKZF2, IL10, IL6ST, IRAK1, IREB2,
IRF5, IRX5, ITGAM, ITPR3, JAZF1, KCNE1, KCNN4, KCNQ1, KDM6A, KIAA0319L, KMT2D, LAT, LCAT, LCP2, LPIN2, LRBA, MECP2, MMACHC, MMADHC, MTHFD1, MTR, MTRR, MYD88, NAA10, NBN,
NFKB1, NLRP1, NRAS, NT5C3A, OPA1, PAN2, PDCD1, PGK1, PGM3, PHGDH, PI4KA, PIEZO1, PIGT, PIK3CA, PIK3CG, PLA2G4A, PNP, PPIB, PRDX1, PRKCD, PSMB8, PSMC1, PSMG2, PSTPIP1, PXK,
RAC2, RASGRP1, RFX5, RFXANK, RFXAP, RHAG, RHCE, RHD, RIPK1, RPL11, RPL15, RPL18, RPL26, RPL31, RPL35, RPL35A, RPL5, RPL8, RPL9, RPS14, RPS17, RPS19, RPS20, RPS24, RPS28,
RPS29, RPS7, SAT1, SEC23B, SF3B1, SFXN4, SLC12A3, SLC19A1, SLC19A2, SLC25A10, SLC25A21, SLC29A3, SLC2A1, SLC30A7, SLC46A1, SOCS1, SPP1, SRD5A3, STAT1, STK4, SUCLA2, TAFAZZIN, TBK1, TEK, TKFC,
TLR7, TLR8, TMPRSS6, TNFAIP3, TNFRSF4, TNFSF4, TNIP1, TOR1A, TPI1, TPP2, TRAC, TREX1, TSR2, TTC7A, UBA1, UBE2L3, UQCRFS1, UROD, UROS, ZAP70

Identifier: HP:0001903
Synonyms: Anaemia; Low number of red blood cells or haemoglobin; Low number of red blood cells or hemoglobin
Parent terms: is a Abnormal erythrocyte morphology
Child terms with annotated genes: Refractory anemia (6); Anemia of inadequate production (212); Anemia due to reduced life span of red cells (166); Hypochromia (14); Steroid-responsive anemia (3)
